Organism: Homo sapiens
Source: miEAA, miRPathDB GO Molecular function mature

microRNAs (1):
- hsa-miR-607

microRNA set: 3-hydroxy-lignoceroyl-CoA dehydratase activity
